D4Wsu53e
Mus musculus, miEAA, miRTarBase mature

microRNAs (5):
- mmu-miR-17-5p
- mmu-miR-181a-5p
- mmu-miR-297a-5p
- mmu-miR-301b-3p
- mmu-miR-7b-5p
